Disease: reticular dysgenesis
Species: Xenopus laevis
Database: Alliance of Genome Resources disease annotations
Description: A severe combined immunodeficiency that is the most severe form of SCID and has material basis in mutations in the gene encoding mitochondrial adenylate kinase 2. It is characterized by congenital agranulocytosis, lymphopenia, and lymphoid and thymic hypoplasia with absent cellular and humoral immunity functions.
Identifier: DOID:0060020
Synonyms: aleukocytosis; congenital aleukia; De Vaal disease; DeVaal disease; Hematopoietic Hypoplasia, Generalized; immunoerythromyeloid hypoplasia
Parent terms: is a autosomal recessive disease; is a leukopenia; is a severe combined immunodeficiency
Evidence codes: IEA electronic annotation

Associated genes (2):
- ak2.S (adenylate kinase 2 S homeolog): implicated via orthology, IEA based on AK2 (Hsa)
- ak2.L (adenylate kinase 2 L homeolog): implicated via orthology, IEA based on AK2 (Hsa)
